Gene group: Cytochrome P450 family 11 (CYP11)
Species: Homo sapiens
Database: HGNC gene groups
Identifier: HGNC group 1007
Parent terms: subgroup of Cytochrome P450s (CYP)

Members (3):
- CYP11A1 (cytochrome P450 family 11 subfamily A member 1)
- CYP11B1 (cytochrome P450 family 11 subfamily B member 1)
- CYP11B2 (cytochrome P450 family 11 subfamily B member 2)
